CMC2 (Saccharomyces cerevisiae): relations recorded in curated interaction databases

CMC2 interacts with CMC1 (BioGRID) [PMID 20220131]; NAB2 (BioGRID) [PMID 19840948]; SLU7 (IntAct) [PMID 18467557].